Organism: Homo sapiens
Source: Harmonizome dataset GeneRIF Biological Term Annotations
Set type: biological term
Association: gene-biological term associations from literature-supported statements describing functions of genes
Measurement: association by literature curation

Genes (78):
ADIPOQ, AKT1, ATM, ATR, AURKA, BAD, BAK1, BAX, BCL2, BCL2L1, BIN1, BIRC5, BRCA1, BRCA2, CASP3, CASP7, CASP9, CDK1, CDKN1A, CFLAR, CYTL1, DNMT1, E2F1, EGFR, EP300,
ERBB2, ERCC1, FAS, GMDS, IGF1, IL6, INPP4B, LGALS3, MAP2K4, MAPK1, MAPK12, MAPK14, MCL1, MRE11, MYB, MYC, NFKB1, NHEJ1, NUCLEOLIN, PARG, PARP1, PARP10, PARP14, PARP15, PARP2,
PARP9, PIK3CA, PIK3CG, PIN1, PLK1, PPP2R2A, PTEN, PTGS2, RAD51, RBBP8, RIPK1, RPS6, SERPINF1, SIRT1, SLC5A5, STAG2, TAT, TNFRSF10B, TNFSF10, TNKS, TP53, TRPM2, VEGFA, VRK2, XPA,
XRCC1, XRCC4, ZBTB3

Gene list: parp
